Organism: Mus musculus
Source: Enrichr library ENCODE Histone Modifications 2015
Set type: genes marked by a histone modification in a cell type, from ChIP-seq
Resource: http://genome.ucsc.edu/ENCODE/downloads.html

Genes (1999):
Spryd4, Snx19, Mfn2, Tradd, Hoxa1, 1700030J22Rik, 4933404O12Rik, Zfp946, Insc, Dll3, Nedd8, Mospd3, Kif22, Pcdh19, Cdc37, Btd, Alk, Art5, Eif5a, Scnn1g, Lrriq1, Slc35g1, Ust, Prr16, Cerk,
Tgm2, Clk4, Zfp286, Haus3, Efna4, Itfg2, Mir574, Pcyt2, Mlst8, Grip1, Thoc5, Rccd1, Fbxl15, Pcdhgb8, Tjp3, Slc16a12, Kansl2, Peg13, Snrnp35, Alg14, Nol10, Htr3a, Ca11, Wnt3, Alpk1,
Kctd16, Abcb6, Srms, Nmu, Nme6, Lpar5, Frmd8, Ggnbp1, Glipr2, Col4a3, Cwf19l2, D630003M21Rik, Pramel1, Otud5, A730008H23Rik, Dpp7, Cfap210, Gar1, Cenpp, Cth, Slc16a6, Camta2, Ash2l, Zfp65, Snora64,
Cxcl14, C1d, Pla2g7, Znrd2, Espl1, Cep63, Slc38a11, Tspyl2, Sertad4, Rps27rt, Zfp976, Fam184b, Pfdn1, Adam18, Mtcl3, Arx, Prr23a1, Cklf, Tmem171, Snora26, Pi4kb, Cyp4x1, Arhgap33, BC051628, Cpeb3,
Pola1, Zfp354a, Hint3, Plek2, Tert, Mir5100, Tmem196, Enpp3, Zfp937, Slc52a2, Trf, Hk2, Ythdc2, Uqcc1, Prr23a3, Mir92b, Rps27, Ddx60, Mir760, P2rx2, Tifa, Usp3, H3c13, P3h2, Trim9,
Nupr1, Fancf, Rassf6, Calb2, Slc16a14, Zfp455, Pex11a, Lipe, Cpne5, Kcnq5, Ubiad1, Atp8b3, BC002163, Ift56, Ca10, Zfp9, Fam229a, Nusap1, Phpt1, Arfgef3, Mbd4, Slc13a5, Nr3c2, Pycr1, Cyp2j13,
Gm9895, Acss1, Pcdhb1, Arl6ip4, Ch25h, Zfp110, Stk33, Pcdhgb6, Rbm3os, Slc25a14, Zfp114, Pnp2, Nudt5, Tmsb15b2, Prss41, Nsun6, Gprasp3, Shcbp1l, Tprkb, Rwdd3, M1ap, Rbm46, Smarca5-ps, Letm2, Epha6,
Trim7, Gm10421, Myo16, Ephb3, Mrc2, Ogfod3, Setmar, Fam186a, Plekhh3, Acox1, Akr1b10, Scamp2, Mfsd6, Slc39a4, Slc9d1, 4930447C04Rik, Tfcp2l1, Slc47a2, Parp9, Kcnq1, Aldh16a1, Pkp2, Pla2g2c, Odf2l, Map4k2,
Polr3b, Bola1, Rem1, Mir143, Hspa4l, Gpalpp1, Lgalsl, Morc2a, Eprn, Npw, Marchf10, Dach2, Gm20257, Arih1, Cep162, Nek5, Mst1r, Cdc42bpa, Unc5c, Chrnb4, Mir203, Tmem235, Cldn34c1, Pcdhga1, Eif2s3y,
Clic5, Glb1l2, Dhrs11, Psmd4, Bet1, Phyhip, Fibin, 2610008E11Rik, Slc7a14, Tctn3, Paqr5, Cfap36, Ccdc28b, Spin4, Hs3st1, Nlrp4f, Idh3a, Hcrtr2, Tsc1, Shroom3, BC061194, Ttll7, Gm16596, EU599041, Pspc1,
Syndig1l, Zfp799, Pcmtd2, Tmc4, Gabrg3, 2500004C02Rik, Rad23a, Adam32, Eps8l2, St3gal6, Cimip5, Mrpl34, Kcnj6, Tshz2, Prkg1, Fkbpl, Cd37, Atox1, Phtf1, Hsd17b10, Tubb2b, Mrpl48, Btn2a2, Cyp4f13, Unc80,
Rbak, Arhgef37, Mapkbp1, Med12l, Edn3, 4930478L05Rik, Zdhhc1, Ddit4, Tjp1, Dnajc4, Gins1, Spag1, Snx2, Efhb, Pif1, Rpl39l, Sgms1os1, Serf1, Atp8a2, Smim11, Snx32, Pfdn4, Arrb1, Pik3c3, Prkcsh,
Rps6kc1, Pnrc2, Gm13238, Samd10, Scyl2, Yju2b, Entrep3, Arf3, Mei1, Zfp980, H2-M3, Rgs2, Drd5, Mphosph10, Dnaja2, Igfbp3, Inpp1, Aacs, Ube3d, Rps6ka5, Pdlim4, Prxl2b, Tsn, Zfp872, Zc3h8,
Tmt1a, Smyd3, Sugp2, Vps37c, Pcdha3, Nmnat2, Gng3, 2610524H06Rik, Dsp, Nrip2, Zfp983, Myo1h, Slc7a4, LTO1, Crat, Cast, Adck1, Commd1, Rabif, Hyal1, Ifi30, Synj1, Xrn2, Ndc1, Tm9sf1,
Nrde2, Snhg7, Foxr2, Irx6, Yju2, 4930523C07Rik, Zfp879, Ophn1, Stk26, Mphosph6, Tnfrsf21, Lipa, E130112N10Rik, Inpp5b, Mrpl2, 1700065D16Rik, 1700012D01Rik, 2310069B03Rik, Vat1, Grb14, Sack1d, Qrfprl, Parp10, Eef1akmt2, Cyb561d1,
Timm8a2, Phldb3, Ecrg4, Rap2c, Prrt3, Rnf227, B3gnt3, Dnai3, Ganc, Lta, Commd10, P2ry2, Borcs8, Med17, Plekhg6, Spata17, Ech1, Cd274, Rrp12, Nap1l3, Med11, Cyb5d2, Gm1943, Gng11, Slc35b1,
Tspo2, Pla2g4e, Nup62cl, Epo, Rabepk, Rbm48, Slc7a7, Ascl4, Osbpl7, Slc35f3, Selplg, Slc6a20a, Actr1a, Synpo2, Adcy9, Pon2, Daw1, Cdh15, 1700101I11Rik, Runx1t1, Gprin3, Tcn2, Nmt2, Rhpn1, Zfp11,
Farsb, Lmtk3, Fhit, Nrxn1, Lrrc23, Atcay, Zfp938, Aldh1a3, Sipa1l3, Bbs5, Ifitm7, Gpatch2, 2310009B15Rik, Tars3, F8a, Pyroxd1, 2410003L11Rik, Mir1905, Zfp459, Bvht, Nudt14, Senp3, Glrx2, Prkag3, Fgd2,
Eloc, Adamtsl5, Plpp7, Itga1, Pdrg1, Cep112, Zfp760, Pde11a, Mirlet7i, Atp8b5, Gstt2, Psmg3, Tfpt, Npr1, Selenoo, Zc3h12c, Endod1, Ap5b1, Otub1, Pcdhac1, 4930509E16Rik, Sv2a, Urah, Dbn1, Hoxc9,
Wdr5b, Rasl10b, Dhh, Tagln, Tmem45b, Cd59a, Vwa1, Ap1m2, Cimip2c, Pbdc1, Ppp1r3b, Dgkg, Six6, Fam98c, Cyp2d22, Mir707, Cyb5r2, Vcpip1, AI467606, C1qtnf4, Flad1, Upb1, Pop5, Rsl1d1, Gm16386,
Rrp36, Rasgrf2, Smim43, Pou4f3, Lrrc27, 4921524J17Rik, Pcdhgb1, Zfp748, Mthfs, Pdik1l, Zcchc24, Zfp1008, Zkscan5, Il17rd, Wiz, Hebp2, Syt10, Hdx, Rbfox3, Spef2, Psme1, 1700026F02Rik, Mfap1a, Zim1, Tpm4,
4933405D12Rik, Kis2, Chrna3, Slc6a7, 4930563M20Rik, Kat5, Fut8, Pde4dip, Mirlet7e, Tbc1d13, Tmem129, Rassf4, Stat5b, Shq1, Gata5, Crygc, Ppp1r42, Fgf5, Kcnj8, Pfkp, Kremen2, Lemd3, Grem1, Cfap43, Nrros,
Izumo2, Elf4, Nphs1os, Derl1, Tlr2, Dcdc2a, Nfe2, Efcab14, 4632428C04Rik, Baz2b, Plin5, Accs, Tent4b, Tefm, Lhx6, Kank4, Arhgap4, Clpsl2, Tmem14a, Mir199b, Zc3h12a, Il4ra, Mlph, Psmd12, Prim1,
Acrbp, Rint1, Plk2, Pear1, Gal3st3, Mir135b, Prr15l, Trdmt1, Zfp389, Cfap52, Zfp981, Senp8, Dcps, Acat2, Mycbpap, Cdk20, Cacnb2, Klhl36, Wbp2, Ric3, Mettl15, Bcat2, Dpysl5, Gprc5c, Fbn2,
Pde1b, Gpr176, Snx22, Twnk, Lrfn3, Ifitm3, 1700008J07Rik, Prrt4, Cntln, Sppl2a, Mast1, Prdm15, Pik3ap1, Gdpd2, Itga2, Igfbp7, Foxp2, Gstm6, H2-D1, Plin2, Tbc1d4, Dnaaf3, Gtf2f2, Efhd1, Myo3b,
Pih1d1, Crabp1, Nsfl1c, Phc3, Ino80c, Pcsk2, Spef1, Zfp429, Rad51ap2, Zfp329, Prdm1, Rsph1, Kcnip3, Nhej1, Syn1, Cep41, 4930425O10Rik, Prickle2, Gnl2, Slbp, Zfp738, Ptgr3, Nkapl, Nap1l5, Mtrf1,
Reps2, Dpyd, Smtnl2, Arid3c, Maob, Rasl10a, F5, Cdhr1, Sstr1, Cda, Zfp128, Lmx1b, Mien1, Cryge, Mis18bp1, Rmdn2, Il27ra, Gm10778, Gulo, Mettl24, C330013E15Rik, Ntsr1, 4930555B11Rik, Dnm1, Edn2,
Aifm3, Dmap1, Gata3un, Ap1g2, Snai1, Arsg, Mis12, Nbr1, Ring1, Ankrd45, Ston2, Lsm11, Pmp22, Pkd2l2, Ulk2, Gjd2, Slc60a2-ps2, Laptm5, Mpp1, Psmc5, Nkx3-1, Pibf1, Plekho2, Vezt, Cd79a,
Myzap, Nnat, Adcy4, Zfp641, Prss50, Sec14l5, Snorc, Plet1, Evx1, Cpt1b, H2ac1, Dcaf1, Aifm1, Usp27x, Kank1, Armcx4, Snapin, Nr1h3, Stac, Tnfaip6, 2900076A07Rik, Itpk1, Gosr1, Nav1, Fes,
Zfp943, Stx1b, Tnfaip2, Top2b, Ift70a2, Nck1, Inava, St7, Arhgef19, Rad51ap1, Tgoln1, Mir3968, Abcc9, Gm14325, Adgrg6, Tex26, Gstm2, Akap8, Armh4, Snord17, Pkhd1l1, Cdyl2, Ddx1, Cyct, Snord58b,
Zfp354c, Klf8, Rec114, Rab4b, Dnah1, Pcdhac2, Apba2, Dnajc22, Zfp709, Aim2, Gem, Gm20556, Insm2, Notch4, Pcdhgb7, Gm17769, Elavl2, BC096441, Tuba1a, Pou2f3, Sec14l2, Tsix, Cc2d1a, 3110001I22RIK, Cep44,
Cftr, Nhlrc1, Nr1d1, 2310034G01Rik, Gm9926, Cfap65, Rab11a, Napg, Armcx6, Gm16702, Slc41a2, Mc5r, Slc15a1, Wdr72, Plppr1, Gpx7, Morc2b, Minpp1, Capza1, Tfcp2, 5730409E04Rik, Rplp2, Snap47, Zfp426, Rnf111,
Manea, Fam162b, 1810021B22Rik, Dctn1, Faap24, Klhl13, Pgap3, C1ql4, Ascl2, Sall3, Ssh1, Polr3gl, Srrm4, Sec61a2, Tbc1d23, Far2, Tmed4, Zfp85, Ankef1, Dvl2, Ptgs2, Rsad1, Pitx2, Map7d3, Gabrq,
Zfp974, E230025N22Rik, Fam110c, Polr2f, Ywhaq, Rps6kb2, Gstz1, Gm16861, Neurod1, Ptgfr, Fam228b, Htr1f, Apbb1ip, Kantr, Nemp2, Pcdhga4, Fbxo17, Dusp2, Gldc, Dkk1, Hcfc1r1, Ercc6, Hoxc6, Slc43a3, Tnip1,
Ednra, Mtln, Lamc3, Cntn4, Gfra2, Gm973, Slc47a1, Gsc, Scara3, Poglut2, Pcdhb22, Map3k20, Pcdha6, Zfp472, Ccdc160, Nipal4, Gtf2f1, Ing4, Plekha8, Madcam1, Cyyr1, Zfp599, Clvs1, Pcdhgb2, Megf10,
Zfp958, Nipal3, Prr23a2, Thg1l, Nrp, Dph1, Ca8, BC016579, Zfp867, Lrrc8e, Sgpp2, Cpz, Lars1, Whamm, Tomm34, Fam174c, Eda2r, Eif2s3x, Polk, Cggbp1, Mettl18, Sema6a, Med21, Ttc21b, Gm12409,
Pkia, Cfap263, Rdh12, Trpa1, Prkra, Rax, Cimip2b, Zfp873, Rasa3, Shisa5, Meis1, Siae, Nmral1, Acot4, C1qtnf3, Rab20, Tpcn1, Msx2, Ffar4, Adam12, Rspo3, Sypl2, Msrb3, Ift70b, Slc25a17, Tnfsf9,
AI429214, Cwh43, Rsl1, Spp1, Hps5, Lratd1, Hpgd, Gpr158, AV051173, Wbp2nl, Slc7a8, Col12a1, Rab18, Spty2d1, Bmp6, 2410124H12Rik, Cass4, Slc37a1, D430041D05Rik, Katnal2, Cfap69, Zfp446, Lox, Eno2, Slc41a1,
Lrrc51, E130304I02Rik, Atm, Mrpl3, Pttg1ip, Snhg18, Olfml1, H2-L, Atg4c, Bbs4, Trpm3, Fhl4, Ooep, Cyp20a1, Gm11627, Prr15, Fntb, Comtd1, Rgs11, Zfp954, Cntn5, Egflam, Pnma1, Qrfpr, A330041J22Rik,
Krt72, Pgpep1l, Otud6a, Dffb, Zfyve1, Aco1, Ppil1, Itga9, Hus1, Mark1, Tor1b, Eef1a2, Slc4a5, Atxn10, Zfp109, 0610040F04Rik, Gpr101, Fam241b, Pkp1, Ca13, Platr26, 4921536K21Rik, Gpr157, Pcgf1, Alox15,
Fbxw10, Ints1, Col5a1, Mlh3, Rmnd5b, Aurka, Mad2l1, Trib1, Trmt2b, Ndst2, Spesp1, 1700010I14Rik, Lmtk2, Krtap17-1, 2610035F20Rik, Zfp105, Nudt13, Abhd16a, Ntf3, Tbx4, Gk5, Rtel1, Gch1, BC028528, Gng8,
Exosc3, Ppp1r1b, Lepr, Madd, Wnt5a, Agtr1b, Gstp1, Slc2a10, Pbx4, Oxa1l, Spart, Ttll4, Zfp1005, Kcnj11, Zfp512, Col11a1, Spaca1, Surf6, Gba1, Slc19a3, Lrrc63, Dusp22, Tcim, Cacna1g, Tfpi2,
9930012K11Rik, Magi2, Cuedc1, 2310001H17Rik, Grp, Zkscan6, Irak4, Pcdhga7, Abraxas1, Zfp1003, Shcbp1, Krt12, Adam33, Timm9, Slc25a53, Mrpl33, Nrsn2, Zfp945, 2010320M18Rik, Agbl4, Htra1, Zfp456, Gpt2, Ska3, Zkscan16,
Zfp658, Slc35e2, Klf13, AI464131, Zfp780b, Gbx2, Shisal2b, Cd1d2, Srrm4os, Isl2, Zfr2, Syt4, Il23a, 4933427E11Rik, Mpzl3, Adgrl4, Uvssa, Kcnk5, Dennd4a, Nop10, D5Ertd605e, Tmem109, Sgcb, Zfp953, Zfp773,
Dysf, Chrdl1, Col7a1, D130017N08Rik, Plekhb2, Nat8f4, 4930404I05Rik, Aar2, Siah2, G6pdx, Pgghg, Ereg, Zpbp, Gpa33, Iqgap3, Bmp8b, Calcrl, Zfp850, Efcab12, Etfb, Kash5, Aimp1, BC030307, FUT10, Pcdhga6,
Oxct2a, Cse1l, Gjd2os, Foxr1, Dnajc12, Abcb1b, Mfsd2b, Procr, Wdr54, Uaca, Gm13446, Sytl1, Slc29a3, Cnpy4, Noct, Pole4, Dctpp1, 4930520O04Rik, Fgg, Fam168a, Nt5dc1, Noc3l, Samd14, Zfp563, Ints9,
Zfp579, Dpy19l2, Ghitm, Rabggta, Ggct, Mansc4, Tbce, Pcdha11, Ddx46, Ndufb6, Slc35d2, Gpr68, Snrnp200, Smap2, Pax6, Ddx19a, Rpl10l, Foxred2, Alpk3, Zfp248, Ensa, Timm29, H2bc27, Inafm1, Ucp1,
Mbnl3, C2cd4c, Cdh22, Gpc2, Zswim9, Rab39b, Zfp935, A430035B10Rik, Ephx3, Syce1, Pdk4, Adamts5, Aqp3, Snord104, Fstl3, Bsn, Zfp273, B4galt7, Npl, Nkiras2, Ctxn2, Ramp3, Nr4a1, Nkx6-2, Esco1,
Thoc6, Clmb, Srebf1, Fndc3c1, B430319G15Rik, Aif1l, F630042J09Rik, Polr2i, Gm10549, Nkx3-2, Jpt1, Gldn, Lsamp, Megf9, Slc9b2, Zbtb21, Fam13a, Dennd4c, Ptgis, Steap2, Ddt, Fam219a, Dmac2, Spag16, Mxd1,
RAB1, Zc3h11a, Mgst1, Lzts3, Tceal5, Zfp229, Hps1, Zfp940, Rhbdl1, Igsf10, Foxo6, Themis2, Mtx3, Bloc1s1, Chrna9, Serpinb6c, Sntg1, Usp40, Hnf1a, Pcdha12, Npb, Pllp, Matk, Pcmt1, Mir330,
Zfp458, Tnrc6c, Pex2, Rnf17, Pcnx2, Mir1981, Cpox, Prelid2, Ddx56, Zfp280c, Usp18, Cib2, Ndufa2, Harbi1, Cyp27a1, Mov10l1, Snrpe, Taf8, Tmem170b, Nop16, Ckap2, Tubgcp6, Nprl3, 4933408J17Rik, Cstpp1,
Gm14379, Il17d, Polr2h, Ptpn21, Zfp169, Rab10os, Zfp963, Arhgef39, Pyroxd2, Prps2, Hsd17b14, 9230116N13Rik, Mir291a, Smkr1-ps, Srprb, Galnt18, Tec, Apln, Tnfsf12, Gm4961, Acot2, Gusb, Ccdc138, Pde1c, Edc4,
Zfp619, Zfp414, Tbx1, Gsdmd, Gm14393, Duoxa2, LOC666331, Bin2, Rexo4, Zfp488, Ssh2, S100a1, Lrrd1, Orc5, Kcnj4, Commd2, Cfap299, Parp11, Lvrn, Zfp454, 2310057M21Rik, Tmem62, Bambi, Eepd1, Clip3,
Ndfip1, Timm17b, Htr5a, Wdr74, Sun2, Pygb, Chchd3, Coxfa4, Arhgap28, Nol4, Mir762, Umps, Smc1b, Fmr1os, Pggt1b, Angptl4, Reps1, Dll1, Ca7, Zfp146, Herpud1, 5730522E02Rik, Zfr, Scand1, 2610306M01Rik,
Zfp985, Mt3, Zfp994, Rasl11b, Npdc1, Iftap, Akap8l, Mir17, Rnf217, Taf5, Lrrc57, Tubb2a, Susd2, H2bc9, Rai2, Slitrk3, Mir34b, Gm5087, Dzip1, Gpr37, Rubcnl, Kcnt1, Mcm3, Pick1, Itm2a,
Efcab6, Ttc39b, Taf1b, Smarcad1, Dock10, Mir212, Cetn3, Agpat2, Lynx1, Rps19bp1, Fam72a, Tmem120a, Cdk5rap1, Nans, Cwf19l1, Rasgef1a, E530011L22Rik, Zbtb43, Vta1, Tbl3, Trpm2, Carinh, Pdlim3, Ccdc91, Gm2897,
Fbxl17, Hspa12b, D7Ertd143e, Cd1d1, Gm5878, Wdr46, Stk31, Gabre, Islr2, Tgfbrap1, Aldh5a1, Galnt17, Plaat5, Adamts15, Lrig3, Cd46, Tfb1m, Cyp4f16, Nfkb1, Mcoln3, Wdr31, Crygd, Fam181a, Krt17, Fam3a,
Sspn, Tnc, Pms1, Zfp939, Mapk1ip1l, Haghl, Fv1, Rnf5, 1700125G02Rik, Gm14169, Slirp, E030044B06Rik, Cops5, Kif13b, Col1a2, Nt5c, A930007I19Rik, Usp44, Magohb, Prmt7, Dhdh, Hykk, Mir375, Hcn4, Hnrnpf,
Pnma8b, Pawr, Dipk1b, Tmem209, Efna1, Nudcd3, 1810030O07Rik, 6430571L13Rik, Lss, Chst13, Thbs2, Polr2e, Rarres1, Atp11c, Snx17, Gtf3c6, Sco2, Pcdhga2, Gpr108, 2610035D17Rik, Gstt1, Eid2, Ap1m1, Parp1, Prdm16,
Smpd5, Dppa5a, 1700001G11Rik, Mall, Gmds, 4930524B15Rik, Rab32, Cped1, Col4a4, Zfp410, Gm16675, BC029722, Gm13031, A830018L16Rik, H2bc22, Vat1l, Atp6v0b, Lxn, BC053749, Or52n4, Cdca5, Ldaf1, Matcap2, Ythdc1, Casp3,
Vstm2a, Zc3h15, Paip2, Pex6, Rnf182, Atosb, Rtl8a, Scn9a, Pepd, Kcnt2, AF529169, Vps36, Riok3, Epha3, L3mbtl4, E2f6, Tom1l1, Tcp1, Lipt2, Fra10ac1, Tpd52l2, Eri3, Cbx8, Zfp729a, Stmn2,
Pak3, Gm10033, Prickle3, Zfp677, Kbtbd6, St8sia6, Ccdc92, Ldhc, Lpar1, Tomm7, Grk3, Slc12a6, Eci3, Map3k4, Phf13, Senp1, Dusp3, Kbtbd7, Prss48, Rspo2, Ky, Ctu1, Chd3, Onecut3, Ntn4,
Psma5, Lims2, Bcor, Vma22, Plbd1, Armc6, Tnfrsf8, Epb41l4a, Oprm1, Hydin, Nipsnap1, Cstf2, Lamb2, Lama3, Glmn, Krt75, Pcdha5, C87436, Kcnh6, Metap1, Rbsn, Atoh7, Tmem126b, Dcun1d2, Bpgm,
Ikzf3, Ydjc, Gm128, Pacrgl, AA388235, Rab1b, Trex1, Prss45, Zfp764l1, B230208H11Rik, Zfp58, Mgst3, Itgb4, Clcn6, Parp2, Larp6, Sohlh2, Gdap2, Cpsf4l, Nubp1, Ccp110, Zfp868, Trim15, Kcp, Myo5b,
Kif6, Arf2, Tonsl, Pm20d1, Chrm2, Sec11a, Padi4, Gsta4, Churc1, Mettl3, Gdap1, Sh3pxd2a, Avpr1a, Extl1, Spats1, Pon3, Snord49b, Lrig1, Idh3g, Nipsnap3a, Map3k2, Pacc1, Vcpkmt, Pxmp4, Pla2r1,
Nfatc2, Dph2, Steap4, Krt18, Upk2, Eln, H2ac21, Vgll2, Rnh1, Omp, Gm2381, Tap1, Ppfia2, Atf7ip, 5730405O15Rik, Snhg17, Tgfbi, Il10ra, Ube2e1, BC005561, Ift57, Wif1, Tfr2, Chst1, Capsl,
Pcdhga5, Mcts1, Elapor2, Slc25a44, Tmem87b, Bbs2, Stard5, Lrrc75b, Larp4b, Prpf18, Tyw3, Tcta, Rab19, Cenpk, Lars2, Mfap1b, B4galnt2, 2610528J11Rik, Pts, 3010001F23Rik, Pcdha10, Ppic, Stoml2, Myof, Pak2,
Sfswap, Cox16, Bola2, Hsbp1, Gria2, Chaserr, Plekha1, Brd9, Rilpl2, Nalcn, Bsdc1, Zfp712, Hbq1b, Trim23, Fadd, Gstm5, Trp53bp1, Tuba8, Prorp, Il12rb2, 6530402F18Rik, Echdc1, Helt, Fmnl1, Etaa1,
Sertm1, Ercc5, Exoc4, Shisa9, Slc26a11, Dolpp1, Stk32b, Tesk1, Supt20, Glt1d1, Haus2, Lrrk1, Antkmt, Rab6b, Foxf2, Acot1, Esyt3, Wscd1, Aptx, Arhgap35, Peak1, Acss3, Gstp2, Alox12b, Zfp572,
Rdh13, Fbxo39, Vti1b, Golga1, Sigirr, Kidins220, Stard4, Irak1bp1, Prr13, Uxs1, Creb3l2, Tmem63c, Rad51, Cpne4, Nebl, Tomm20l, Fhl1, Wdr41, Sh3bgr, Ifih1, Zfp113, Ldb1, Dst, 1700102P08Rik, Adcy7,
Adra1b, Pgr15l, Rab33a, 2610318N02Rik, Grip2, Hey1, Pde8b, Creb3l4, Matcap1, Hrh2, Mctp2, Ebag9, Srek1ip1, Csrnp1, E330020D12Rik, Mblac1, Galc, Trappc3, Ankmy1, Oxct2b, Gpr155, Eif2ak2, 4930444P10Rik, Tmem125, Six3os1,
Zfp933, Trps1, Eeig1, Vgll3, Scrn2, Lhx1os, Fam171b, Lrfn4, Dbndd2, Hint1, Acyp2, Mrap2, Rimbp2, Proc, Cope, AI197445, Degs1, Flt3, Sim2, Surf2, Snx31, Cirbp, Mterf4, Jakmip3, Stox1,
Aldh3a2, Ihh, Ovol2, Cald1, Abcg3, Timm10b, Arhgap33os, Pou3f4, Slc22a7, Mmp28, Rmp24, Tceal9, Cyp46a1, Snx1, Gulp1, Tubg2, Glp1r, Gpx8, Zfp612, Wdtc1, Nop58, Ptges3l, Lacc1, Tbcb, Pax3,
Rab3d, Mmadhc, Eva1c, Dhx38, Prss56, Tmem43, Zfp108, Smim30, Fosl1, Creb5, Nemf, Slc9b1, Tmem53, Lrrfip1, Gtf2a1l, Klhdc8a, Pcdhgb5, Grhpr, Cops2, 2010109A12Rik, Paip1, Bicdl2, 9530080O11Rik, Rsph9, Crip3,
Sgcd, Ap3b2, Rgs16, Mobp, Pcdhga10, Pcdhgb4, Hfm1, Snrnp70, Bhmt2, Bdp1, Dpp6, Elmo1, Mrpl42, Borcs7, Ap4e1, Sox1ot, Rbm44, Tmbim4, AK129341, Prom2, Il6ra, Rab9b, Kifc1, Colec12, Aplf,
Cdh3, Ilf2, Mcts2, AU022751, Drc5, Igfbpl1, Trim28, Surf1, Pop7, Alkal2, Cgrrf1, B230119M05Rik, Coro1a, H2-Q4, Snx15, Plekhn1, Nherf2, Ephx2, Cmtm8, Tmem74, Rab29, Topaz1, Gphr, Rnf141, Ldb2,
Lgr5, Atp12a, Hoxd3os1, Cybrd1, Zfp948, Atp6v1c2, C1ql3, Gemin8, H2bc15, Gm3604, Zc3hav1l, Tmem128, Xpa, B4galt1, Tpm2, Marchf11, Nol3, Ifitm10, Bcl2l1, Gtf2a1, Phf1, Cog7, Dlx4, Prpf3, Mpi,
Trim56, Atp6v1e1, Radx, Cxcl2, Dlat, Pold3, Gxylt2, Tmem59l, Eif2b1, Slc2a5, Zwint, Taf13, Lyrm2, Commd4, 1110036E04Rik, Nipal2, Rbakdn, Mansc1, Obi1, Kbtbd12, Magoh, Slc17a9, Slc49a3, Zfp408, 2900026A02Rik,
Tafa3, Gorab, Lama2, Cbr4, 4931440J10Rik, Zfp40, Zfp78, Thbd, Mks1, Lrpap1, Tomt, Cenpo, Cacng1, Hyi, Sox18, Gpr156, 9030624G23Rik, Drc2, Atp6v1h, Chrnb1, Reno1, Inhca, Trmt44, Osr1, Ggt7,
Mir100hg, Mphosph9, Tmed1, Camk1, Med20, Rbm18, Itpa, Gm16845, Ksr2, Smarca2, Mir18, Nr1h2, D430019H16Rik, Tnrc6a, Mir196b, Coxfa4l3, Camsap3, Lhx2, Srgap1, Irf4, Drd1, Cep72, D17H6S53E

Set: H3K4me3 ES-Bruce4 mm9
